GO term: regulation of cytokine-mediated signaling pathway
Species: Homo sapiens
Database: Gene Ontology annotations
Description: Any process that modulates the frequency, rate or extent of the cytokine mediated signaling pathway.
Identifier: GO:0001959
Synonyms: regulation of cytokine and chemokine mediated signaling pathway; regulation of cytokine mediated signaling pathway; regulation of cytokine mediated signalling pathway
Parent terms: is a regulation of signal transduction; is a regulation of response to cytokine stimulus
Regulates: regulates cytokine-mediated signaling pathway
Child terms with annotated genes: negative regulation of cytokine-mediated signaling pathway (104); positive regulation of cytokine-mediated signaling pathway (58); regulation of tumor necrosis factor-mediated signaling pathway (70); regulation of type II interferon-mediated signaling pathway (13); regulation of type I interferon-mediated signaling pathway (41); regulation of chemokine-mediated signaling pathway (13); regulation of interleukin-6-mediated signaling pathway (14); regulation of Kit signaling pathway (1); regulation of interleukin-2-mediated signaling pathway (2); regulation of interleukin-4-mediated signaling pathway (6); regulation of macrophage colony-stimulating factor signaling pathway (4); regulation of interleukin-17-mediated signaling pathway (2); regulation of macrophage migration inhibitory factor signaling pathway (2); regulation of interleukin-18-mediated signaling pathway (4); regulation of interleukin-1-mediated signaling pathway (16)
Aspect: biological process
Evidence codes: IEA electronic annotation; IMP mutant phenotype; ISS sequence or structural similarity

Genes annotated directly (3):
- IRAK1 (interleukin 1 receptor associated kinase 1): involved in, IMP PMID:10383454
- IRAK2 (interleukin 1 receptor associated kinase 2): involved in, IMP PMID:10383454
- CD24 (CD24 molecule): involved in, IEA; ISS PMID:16390867

Further genes annotated to more specific terms (181):
ULK1, TMC8, PARP9, USP25, GIGYF2, NR1H2, MIR135A1, MIR27B, HSPA1B, IL11RA, PYDC1, PELI3, UBE2K, HIPK1, NAIP, SYK, MIR27A, BIRC8, APOA1, SLIT3, OTOP1, PADI2, YTHDF3, SH2B3, RNF185,
IKBKB, VRK2, PRKN, CD300LF, ADAM10, SPHK1, DNAJA3, IL6ST, MAPKAPK2, ISG15, SIGIRR, AGPAT2, ADAM17, MIR1246, TRIM44, CXCR4, SMIM30, TRAF2, CSF1, ZNF675, CD40, CARD16, TRIM56, SAMHD1, MIR130A,
TICAM2, HIF1A, MIR125A, STAP1, OAS1, SPPL2A, YTHDF2, ZBP1, MIR26A1, OTUD4, GPS2, TNFAIP3, CD83, OAS3, MIRLET7A1, TAX1BP1, ADIPOQ, NLRP6, MIR20A, MIR152, CDK5R1, PTPN1, CD74, DICER1, TRIM32,
STAT2, CYLD, ARG1, NR1H4, IL1RAP, IKBKE, NLRP2B, PTPRC, C1QTNF4, H2BC11, MMP12, F2RL1, NLRC5, OTULIN, IL1B, LAPTM5, IL11, EIF4E2, MIR29B1, CARD8, MIRLET7C, EDN1, TSLP, CASP4, AXL,
SPPL2B, IL6, DCST1, IL7, PPARG, SPATA2, GSTP1, IL1R2, TRIM27, PTPN6, FADD, MAVS, USP29, TXK, GAS6, BIRC7, TBK1, SLIT2, MIR98, RIPK1, CCDC3, TRIM6, TTLL12, CDC37, MIR101-1,
MIR21, MIR520C, MIR125B1, NR1H3, IRGM, XIAP, RBM47, MUL1, RFFL, MIRLET7E, TREM2, STING1, CASP8, NRDC, PALM3, USP18, MIB2, CPNE1, PTPN11, PYCARD, USP7, NOL3, IL1A, TRAIP, PTPN2,
HSPA1A, IRAK3, IL1RN, GFI1, PARP14, SHARPIN, MIR146A, MMP8, CNOT7, MIR24-1, ACKR5, TRIM41, CACTIN, SORL1, PYDC2, WNT5A, IL36RN, EZR, ROBO1, PXDN, USP27X, CASP1, RNF220, IL1R1, METTL3,
ANXA4, PPP2CB, RNF113A, MIR99A, CCL5, AGPAT1
